Organism: Homo sapiens
Source: DisGeNET, all sources
Class: Finding

Score 0.1 to 0.3 (19):
- KIF1A (kinesin family member 1A)
- NEFH (neurofilament heavy chain)
- PKD1 (polycystin 1, transient receptor potential channel interacting)
- RTN2 (reticulon 2)
- RYR1 (ryanodine receptor 1)
- TPM2 (tropomyosin 2)
- TPM3 (tropomyosin 3)
- SLC33A1 (solute carrier family 33 member 1)
- CYP7B1 (cytochrome P450 family 7 subfamily B member 1)
- GNE (glucosamine (UDP-N-acetyl)-2-epimerase/N-acetylmannosamine kinase)
- FARS2 (phenylalanyl-tRNA synthetase 2, mitochondrial)
- ATAD3A (ATPase family AAA domain containing 3A)
- TRPV4 (transient receptor potential cation channel subfamily V member 4)
- FBXO38 (F-box protein 38)
- MYPN (myopalladin)
- HYCC1 (hyccin PI4KA lipid kinase complex subunit 1)
- ANO5 (anoctamin 5)
- KY (kyphoscoliosis peptidase)
- ARSI (arylsulfatase family member I)

Disease: Lower limb amyotrophy
UMLS: C4024921
